# LS-411N

Organism: Homo sapiens
Source: Harmonizome dataset GDSC Cell Line Gene Expression Profiles
Set type: cell line
Association: gene-cell line associations by differential expression of gene across cell lines
Measurement: gene expression by microarray

disease: colorectal carcinoma (Cell Line Ontology, CLO_0007406)

High expression (94):
MORC4 PLA2G2A TXNRD3 TMEM144 EPHB3 ZNF768 ARF5 BAG1 GLS2 YBX2 SLC5A1 FABP6 PLEKHG6 SERPINA4 TESC FBXL14 TSC22D1 ITGA6 SFXN1 TSPAN15 PUS7 PRDM4 COLGALT2 TTC19 NBEAL2
CDC42EP1 TST AHSA1 PCBD1 MPL SLC12A2 ECT2 MANSC1 CEMIP TMEM184C USP12 ERN2 SLK SDAD1 BRCA2 KIF1C EPHB4 CEP83 ZNF384 BRAP TOX3 BDH1 TNK1 PLEKHB1 SPINK4
MGAT5 LSG1 NEK3 DRC8 AKAP1 PRSS1 ATP2C1 FRAT2 CTBP2 KCNQ1 AGFG2 WAC F12 OTUD3 CTPS2 DOCK6 ZNF189 ADAP1 IL20RA ACTR1B SRD5A1 PNPO MYO15B ATN1 ETNK1
HPSE RMND5B TFR2 ZPR1 RRP9 URB2 DMTN MLXIPL ZNF518A NUP88 NEK4 OTUB2 C1GALT1 SLCO1B3 CHUK ZZEF1 MUM1 GIPC2 STX3

Low expression (231):
TMOD1, ZNF155, CTSL, PCDH9, TNNI3, STAT3, TENM2, H2AC14, CRYBG2, PLEKHA2, ODF2, TEX15, HDGFL3, SLC10A2, TLX2, ADORA2A, AVP, MED25, SLC8A1, HSPA1B, ABI3BP, FRMD1, ZNF45, LEPROT, STON1,
SIRT4, CHST10, OR2B2, DSG1, HSPB1, PRG4, NPHS1, CASP1, CALHM2, TAF1B, CYBRD1, SPART, FZD8, ZG16, NR3C1, KDM4D, FGF23, RPP30, ZNF426, TXNDC9, MTERF1, ZKSCAN4, SPAG6, DDX43, PNPLA4,
SYCP2, ZMAT3, PRKN, CXCL5, DRD2, FNBP1, SYNJ1, AKT2, MINDY2, SDHC, ABCB1, MMP25, LHFPL6, ZNF175, TOGARAM1, SBSPON, BDKRB1, NECTIN1, LTN1, GFI1B, TF, ANTXR1, MTHFR, SYN2, ZNF407,
VIPR2, PPP1R3A, DCBLD2, CAMK2B, LCP1, TRIP4, TMSB15A, CMKLR1, ACTL6B, TAS2R14, ZNF32, H3C6, KCNF1, SIGLEC8, ENPP2, ZNF211, FOXP3, MPV17, NLRP3, ST8SIA1, ERO1B, ECI2, H2AC16, LUM, ATP6V1G2,
SCNN1B, CUBN, SLAMF7, NDUFC2, APOA4, IER3IP1, RDX, SP110, SAA3P, RTL8C, MRPS18C, ZNF471, ASCL3, PDGFC, NKX2-2, AOX1, ROR2, PLP1, CHFR, OCA2, SEZ6L, KIFAP3, ASIP, GUCA1B, VCAN,
APOC2, ZNF224, UGT2A3, STAB2, GJA1, ELANE, SLC38A4, SCGB2A1, FCGR3B, COL5A2, CLPS, FNDC4, HRG, ZGPAT, JAM3, HNRNPD, ANOS1, OR10C1, MYH11, TMEM121, QKI, MTMR7, CRYBA2, RGS20, REC8,
TUG1, SLC52A1, GALR2, C1QTNF3, POU1F1, PC, ADAMTS6, PEX19, ANKRD6, LPAR6, P2RY10, TREM1, RIOK3, EIF3K, MLANA, PHEX, BRINP2, DCAF6, RDH8, GCNT2, MR1, SSBP2, PAFAH1B1, GPR85, DBH,
LDHC, LMAN1, ITPR1, GH2, ARHGAP28, SARDH, CRHR1, VEGFB, FBRS, FAM117A, PLAG1, PLXDC1, SLCO4C1, ZNF43, TP53AIP1, PMS2P4, ST8SIA3, CD244, MRC2, NAALAD2, AURKC, NUBP1, CDH7, CCL21, SKIL,
LMAN1L, DUX1, PML, HTR6, ITIH1, ATP10D, ASXL1, ZFY, APOA2, TCEA2, CCDC82, CAMK1G, FBXO17, TAS2R7, ZBP1, BOK, LOC642236, BMPR2, TNFRSF10C, KLHL3, USP32, MXRA5, DNMT3L, MAP9, AKT3,
KLRD1, PPFIA2, DPYD, NTF3, KIR2DS2, ERN1
